Compound: BMS493
Species: Homo sapiens
Database: Probes & Drugs

Targets (4):
- NR2E1 (nuclear receptor subfamily 2 group E member 1): agonist; biochemical pActivity 7.27
- RARA (retinoic acid receptor alpha): inverse agonist; biochemical pActivity 8.4
- RARG (retinoic acid receptor gamma): antagonist; biochemical pActivity 7.0
- RARB (retinoic acid receptor beta): inverse agonist; biochemical pActivity 8.54
